L-glutamate transmembrane transporter activity (GO:0005313)
Danio rerio, FishEnrichr library GO Molecular Function 2018

Set type: genes annotated to a Gene Ontology molecular function

Genes (13):
slc17a8, slc38a7, slc17a6a, slc17a7b, slc25a13, slc17a7a, slc25a55a, slc25a22b, slc25a22a, slc25a55b, slc25a18, slc17a6b, slc25a12
